Organism: Saccharomyces cerevisiae S288C
Source: Alliance of Genome Resources disease annotations
Evidence codes: IEA electronic annotation; IMP mutant phenotype; ISS sequence or structural similarity

Associated genes (32):
- MSD1 (aspartate--tRNA ligase MSD1): implicated via orthology, IEA based on DARS2 (Hsa)
- TOM71 (protein channel TOM71): implicated via orthology, IEA based on TOMM70 (Hsa), Tom70 (Dme)
- YAT1 (carnitine O-acetyltransferase YAT1): implicated via orthology, IEA based on CPT2 (Hsa)
- PIC2 (Cu/Pi carrier): implicated via orthology, IEA based on SLC25A3 (Hsa) | implicated, ISS based on SLC25A3 (Hsa) PMID:17273968
- AI5_ALPHA (intron-encoded DNA endonuclease aI5 alpha): implicated via orthology, IEA based on mt:CoI (Dme)
- AI4 (intron-encoded DNA endonuclease aI4): implicated via orthology, IEA based on mt:CoI (Dme)
- AAC1 (ADP/ATP carrier protein AAC1): implicated via orthology, IEA based on ant-1.1 (Cel), sesB (Dme)
- VAS1 (valine--tRNA ligase): implicated, ISS based on VARS2 (Hsa) PMID:25261707
- ATP6 (F1F0 ATP synthase subunit a): implicated via orthology, IEA based on mt:ATPase6 (Dme)
- CTP1 (Ctp1p): implicated via orthology, IEA based on sea (Dme)
- MPC1 (pyruvate transporter MPC1): implicated, ISS based on MPC1 (Hsa) PMID:22628558
- MSM1 (methionine--tRNA ligase MSM1): implicated via orthology, IEA based on MetRS-m (Dme)
- SCO1 (Cu-binding protein SCO1): implicated via orthology, IEA based on sco-1 (Cel)
- MDM38 (ribosome-binding protein MDM38): implicated, ISS based on LETM1 (Hsa) PMID:36055214
- RIP1 (ubiquinol--cytochrome-c reductase catalytic subunit RIP1): implicated via orthology, IEA based on Uqcrfs1 (Mmu)
- MRPS12 (mitochondrial 37S ribosomal protein uS12m MRPS12): implicated via orthology, IEA based on tko (Dme)
- MRX20 (Mrx20p): implicated via orthology, IEA based on sea (Dme)
- ATP8 (F1F0 ATP synthase subunit 8): implicated, IMP PMID:37340059; ISS based on MT-ATP8 (Hsa) PMID:37340059
- YME1 (i-AAA protease YME1): implicated, ISS based on YME1L1 (Hsa) PMID:10930580
- NAM2 (leucine--tRNA ligase NAM2): implicated, ISS based on LARS2 (Hsa) PMID:25261707
- TAM41 (putative phosphatidate cytidylyltransferase): implicated, IMP PMID:35321494; ISS based on TAMM41 (Hsa) PMID:35321494
- TOM70 (protein channel TOM70): implicated via orthology, IEA based on TOMM70 (Hsa), Tom70 (Dme)
- COX1 (cytochrome c oxidase subunit 1): implicated via orthology, IEA based on mt:CoI (Dme)
- OAR1 (3-oxoacyl-): implicated, ISS based on CBR4 (Hsa) PMID:25203508
- SCO2 (putative thioredoxin peroxidase SCO2): implicated via orthology, IEA based on sco-1 (Cel)
- MIP1 (DNA-directed DNA polymerase gamma MIP1): implicated via orthology, IEA based on PolG1 (Dme)
- PET9 (ADP/ATP carrier protein PET9): implicated via orthology, IEA based on ant-1.1 (Cel), sesB (Dme)
- AAC3 (ADP/ATP carrier protein AAC3): implicated via orthology, IEA based on ant-1.1 (Cel), sesB (Dme)
- ATP2 (F1F0 ATP synthase subunit beta): implicated via orthology, IEA based on ATP5F1B (Hsa)
- ISM1 (isoleucine--tRNA ligase ISM1): implicated, ISS based on IARS2 (Hsa) PMID:25261707
- SYM1 (ethanol metabolism protein): implicated, IMP PMID:20042463; ISS based on MPV17 (Hsa) PMID:20042463
- MSW1 (tryptophan--tRNA ligase MSW1): implicated, ISS based on WARS2 (Hsa) PMID:30920170

Further genes annotated to more specific terms (156):
QCR6 PET112 MAS1 MOD5 SDH3 RSM7 tL(UAA)Q SHY1 DPC29 COQ6 MGM1 BOL3 RSO55 PET191 QCR2 SDH2 UGO1 DML1 COQ8 COX13 MIA40 ODC2 QCR8 LAT1 SDH6
MRPS16 FMT1 GCV3 COX16 SLM3 SDH4 ARH1 COX6 CIR2 HSP60 MRX10 ENV9 ISA2 NDI1 DNA2 ATP5 ISU1 SDH7 PDA1 RPO41 COX15 ALA1 CIA1 COX4 DNM1
ABF2 COQ1 RNR3 COX5A TOP3 PCP1 MAM33 PET8 COQ9 IBA57 CPA2 YFH1 TDA3 TIM22 ISA1 NHP10 COX5B NFS1 PET117 HER2 SOD2 PUS1 MRP4 ISU2 LIP2
CYT1 ERG13 SHM2 RNR2 COX12 ATP16 MZM1 ATP1 VPS1 ODC1 RNR4 MEF2 LSC2 MIX17 SDH9 MTO1 FSF1 YAH1 TUF1 AIM22 CQD1 TRZ1 PYC2 CRD1 CAT5
SLM5 COQ4 AQY1 PYC1 MNP1 AGC1 COX20 RNH1 PDX1 DIC1 LSC1 COX3 PDB1 MRM2 THS1 LIP5 ATP12 TRM5 MRPL3 CIR1 SHH3 COX11 QCR7 TIM8 TIM13
MSY1 OLI1 IMG2 COQ2 AIM45 MSE1 COA6 NFU1 MSF1 MRPL9 OCT1 ETR1 URA2 TIM18 COX10 COX18 CCC2 MEF1 SDH1 ATP15 BCS1 ISD11 RNR1 FLX1 GUK1
COQ5 PUS2 MRP2 PTC5 SHH4 MSS1

Disease: mitochondrial metabolism disease
An inherited metabolic disorder that involves mitochondrial metabolism dysfunction.
Identifier: DOID:700
Synonyms: Mitochondrial Disease; mitochondrial diseases; Mitochondrial Disorder; Mitochondrial Disorders; Mitochondrial Electron Transport Chain Deficiencies; Mitochondrial Respiratory Chain Deficiencies
Parent terms: is a inherited metabolic disorder
Child terms with annotated genes: Bjornstad syndrome (1); coenzyme Q10 deficiency disease (8); deafness-dystonia-optic neuronopathy syndrome (2); combined oxidative phosphorylation deficiency (39); multiple acyl-CoA dehydrogenase deficiency (4); mitochondrial complex I deficiency (7); mitochondrial complex II deficiency (8); hypomyelinating leukodystrophy 4 (1); mitochondrial DNA depletion syndrome (19); multiple mitochondrial dysfunctions syndrome (10); neurodevelopmental disorder with cardiomyopathy, spasticity, and brain abnormalities (1); neonatal severe encephalopathy with lactic acidosis and brain abnormalities (1); developmental and epileptic encephalopathy 39 (1); mitochondrial pyruvate carrier deficiency (1); HMG-CoA synthase 2 deficiency (1); mitochondrial complex III deficiency (9); mitochondrial complex V (ATP synthase) deficiency (6); sensory ataxic neuropathy, dysarthria, and ophthalmoparesis (1); optic atrophy 1 (1); GRACILE syndrome (1); Friedreich ataxia (1); pyruvate decarboxylase deficiency (8); pyruvate carboxylase deficiency disease (2); cytochrome-c oxidase deficiency disease (33); Leber hereditary optic neuropathy (6); Mitochondrial Cytopathy (44); Succinate-Coa Ligase Deficiency (1); Encephalopathy due to Defective Mitochondrial and Peroxisomal Fission (2); carbamoyl phosphate synthetase I deficiency disease (2)
